Organism: Rattus norvegicus
Source: Gene Ontology annotations
Aspect: cellular component
Evidence codes: ISO sequence orthology

Genes annotated directly (1):
- Cacna1c (calcium voltage-gated channel subunit alpha1 C): located in, ISO

GO term: basal pole of outer hair cell
The end of the outer hair cell which receives and transmits neural signals.
Identifier: GO:0090712
Parent terms: is a cell pole
